circular trunk visceral muscle primordium
Drosophila melanogaster, Alliance of Genome Resources curated wild-type expression

Primordium of the circular visceral muscle of the trunk. Becomes distinct from the rest of the trunk mesoderm by stage 11 when two distinct layers of trunk mesoderm are apparent, the inner of which is the circular visceral muscle primordium. By stage 12, these cells form a palisade consisting of a dorsal row and a ventral row of tightly packed cells. These cells adhere to the anterior and posterior midgut rudiments as they extend. During dorsal closure they spread out to encircle the midgut.

Identifier: FBbt:00017015
Synonyms: circular visceral muscle precursor; P1 ViMus; trunk visceral mesoderm; TVM
Parent terms: is a developing embryonic structure; is a trunk visceral muscle primordium; part of late extended germ band embryo; part of dorsal closure embryo

Genes expressed here (22):
- Reg-2 (Rhythmically expressed gene 2): (embryonic stage 11, RNA in situ); (embryonic stage 12, RNA in situ)
- PH4alphaSG1 (prolyl-4-hydroxylase-alpha SG1): (embryonic stage 12, RNA in situ); (embryonic stage 11, RNA in situ)
- htl (heartless): (embryonic stage 11, RNA in situ); (embryonic stage 12, RNA in situ)
- mib2 (mind bomb 2): (embryonic stage 11, immunohistochemistry) PMID:18216171; (embryonic stage 11, RNA in situ) PMID:18216171
- rl (rolled): (embryonic stage 11, immunohistochemistry) PMID:15366011
- Con (Connectin): (embryonic stage 11, RNA in situ) PMID:1363542
- stumps (stumps): (embryonic stage 11, RNA in situ); (embryonic stage 12, RNA in situ)
- Ndg (Nidogen): (embryonic stage 11, RNA in situ) PMID:22378636
- blow (blown fuse): (embryonic stage 11, RNA in situ); (embryonic stage 12, RNA in situ)
- Pdss2 (Decaprenyl diphosphate synthase subunit 2): (embryonic stage 12, RNA in situ); (embryonic stage 11, RNA in situ)
- bap (bagpipe): (embryonic stage 12, in situ reporter) PMID:11691840; (embryonic stage 14, in situ reporter) PMID:11691840; 8 more
- CG9416 (uncharacterized protein): (embryonic stage 12, RNA in situ); (embryonic stage 11, RNA in situ)
- H2.0 (Homeodomain protein 2.0): (embryonic stage 11, RNA in situ); (embryonic stage 12, RNA in situ)
- Fas3 (Fasciclin 3): (embryonic stage 11, immunohistochemistry) PMID:10457009; (embryonic stage 13, immunohistochemistry) PMID:10457009; 1 more
- Hand (hand): (embryonic stage 12, RNA in situ) PMID:12424518; (embryonic stage 11, RNA in situ) PMID:12424518; 1 more
- Tm2 (Tropomyosin 2): (embryonic stage 11, RNA in situ); (embryonic stage 12, RNA in situ)
- miple1 (midkine and pleiotrophin 1): (embryonic stage 12, RNA in situ); (embryonic stage 11, RNA in situ)
- Gyc76C (Guanylyl cyclase at 76C): (embryonic stage 13, RNA in situ) PMID:23213443
- Mef2 (Myocyte enhancer factor 2): (embryonic stage 12, immunohistochemistry) PMID:15366011
- Amnionless (amnionless): (embryonic stage 11, RNA in situ); (embryonic stage 12, RNA in situ)
- bin (biniou): (embryonic stage 10, RNA in situ) PMID:11691840; (embryonic stage 11, immunohistochemistry) PMID:11691840; 6 more
- bab2 (bric a brac 2): (embryonic stage 12, RNA in situ); (embryonic stage 11, RNA in situ)
